ambra1
Homo sapiens, Harmonizome dataset GeneRIF Biological Term Annotations

autophagy/beclin-1 regulator 1.  (NCBI Entrez Gene Database, 55626)

Set type: biological term
Association: gene-biological term associations from literature-supported statements describing functions of genes
Measurement: association by literature curation

Genes (9):
AMBRA1, ATG5, BCL2, BECN1, MAP1LC3B, MTOR, SH3GLB1, TRAF6, ULK1
